Relations of Homo sapiens REEP3 in curated interaction databases, through Pathway Commons

REEP3 interacts with BAG6 (IntAct/BioGRID) [PMID 26496610]; C3orf52 (IntAct/BioGRID) [PMID 32296183]; CBY1 (IntAct/BioGRID) [PMID 27173435]; ESR2 (BioGRID) [PMID 29509190]; FBXO7 (BioGRID) [PMID 27503909]; FNDC4 (BioGRID) [PMID 33961781]; GIGYF1 (IntAct/BioGRID) [PMID 27173435]; HNRNPL (BioGRID) [PMID 28611215]; KCTD3 (IntAct/BioGRID) [PMID 27173435]; KIF13B (IntAct/BioGRID) [PMID 27173435]; KSR1 (IntAct/BioGRID) [PMID 27173435]; LRFN1 (IntAct/BioGRID) [PMID 27173435]; MRPL50 (IntAct/BioGRID) [PMID 26496610]; RAB3GAP1 (BioGRID) [PMID 33961781]; RAB3GAP2 (BioGRID) [PMID 33961781]; REEP1 (BioGRID) [PMID 33961781]; REEP2 (BioGRID) [PMID 33961781]; REEP4 (BioGRID) [PMID 33961781]; SAMD1 (IntAct/BioGRID) [PMID 26496610]; SFN (IntAct/BioGRID) [PMID 15778465, 36931259]; UBE2O (BioGRID) [PMID 33961781]; YEATS4 (IntAct/BioGRID) [PMID 26496610]; YWHAB (IntAct/BioGRID) [PMID 28514442, 33961781, 35271311, 36931259]; YWHAE (IntAct/BioGRID) [PMID 35271311, 36931259]; YWHAG (IntAct/BioGRID) [PMID 28514442, 33961781, 35271311, 36931259].
REEP3 interacts with YWHAH (IntAct/BioGRID) [PMID 28514442, 33961781, 35271311, 36931259]; YWHAQ (IntAct/BioGRID) [PMID 28514442, 33961781, 36931259]; YWHAZ (IntAct/BioGRID) [PMID 28514442, 33961781, 35271311, 36931259]; ZBTB21 (IntAct/BioGRID) [PMID 27173435]; ZRANB1 (BioGRID) [PMID 35944360].